Organism: Homo sapiens
Source: miEAA, NPInter mature

microRNAs (8):
hsa-miR-20b-3p, hsa-miR-106a-3p, hsa-miR-93-3p, hsa-miR-106b-3p, hsa-miR-20a-3p, hsa-miR-526b-3p, hsa-miR-519d-3p, hsa-miR-17-3p

microRNA set: URI1
